# Creld1

Organism: Mus musculus
Source: miEAA, miRTarBase mature

microRNAs (7):
mmu-miR-3103-3p, mmu-miR-1943-5p, mmu-miR-539-5p, mmu-miR-185-5p, mmu-miR-882, mmu-miR-1966-5p, mmu-miR-3473a
